GO0071498 cellular response to fluid shear stress
Homo sapiens, miEAA, miRWalk GO mature

microRNAs (14):
hsa-let-7c-5p hsa-miR-93-5p hsa-miR-26b-5p hsa-miR-92a-3p hsa-miR-182-5p hsa-miR-106b-5p hsa-miR-215-5p hsa-miR-21-5p hsa-miR-17-5p hsa-miR-204-5p hsa-let-7a-5p hsa-let-7b-5p hsa-miR-192-5p hsa-miR-223-3p
